Organism: Canis lupus familiaris
Source: Gene Ontology annotations
Aspect: biological process
Evidence codes: IEA electronic annotation

Genes annotated directly (2):
- TP53INP1 (tumor protein p53 inducible nuclear protein 1): involved in, IEA
- CDKN2D (cyclin dependent kinase inhibitor 2D): involved in, IEA

GO term: autophagic cell death
A form of programmed cell death that is accompanied by the formation of autophagosomes. Autophagic cell death is characterized by lack of chromatin condensation and massive vacuolization of the cytoplasm, with little or no uptake by phagocytic cells.
Identifier: GO:0048102
Synonyms: programmed cell death by macroautophagy
Parent terms: is a programmed cell death
